# RORB (RAR related orphan receptor B)

Organism: Homo sapiens
Source: ChEA3 tissue library, colon
Content: genes co-expressed with the factor in samples of this tissue

Co-expressed genes (300):
CYP4Z1, POTEH, RPL21P71, C1orf87, OR4C50P, OR10T2, DDX53, RP5-964H19.4, RP11-1057N3.2, KIF4CP, FRG2, RP1-60G11.1, FMO10P, MTND5P6, HSP90AB7P, RP11-139G7.1, TMCO5A, SNRPGP20, CTBP2P1, OR11J2P, VN1R53P, RP11-480D4.4, TRIM60P17, RP11-35D5.4, FRG2IP,
C10orf67, ARMS2, CTD-2613O8.1, RP1-32I10.11, BNIP3P36, AP000648.6, DYTN, SNURFL, GRM1, OR8B5P, RPS3AP14, PLSCR5, ARMC8P1, CNTNAP3P5, TP63, AL022344.2, TRIM51FP, RP11-1217F2.17, BMPR1B, OR11A1, LRTM3, OR9K1P, OR4A12P, RPL7P55, RP11-138H8.4,
OR4N3P, C5orf47, AC091493.1, MTND5P8, PRELID3BP8, FRG2HP, FAM177A1P1, RP11-776K3.1, RP11-993B23.1, GBP6, RP11-132J14.3, RP11-481N16.1, OR13C2, RP11-1E11.1, RP4-728D4.3, RP11-115A15.4, SERPINB10, FAM186A, ANKRD7, RP11-483G21.3, RP11-379B18.1, AC066615.1, RP11-467M13.3, LPCAT2BP, CTD-2128F4.1,
OR5BL1P, RP11-678L1.1, BPIFA3, AC027612.3, C1orf141, HSPE1P9, TBX5, CLCN3P1, NRBF2P2, CLNS1AP1, RP11-304C16.3, HNRNPRP2, EDDM3A, PRAMEF14, CLIC4P2, TGM5, RP11-531F16.3, RAX2, RP11-196D18.2, CCDC177, ZNF660, DNAJB7, RPS3AP17, OR2H1, ZNF971P,
SSX14P, CTD-3066C23.1, NIFKP1, OR9Q1, BRINP2, ELOCP3, SDAD1P3, RPL35AP33, ABCC9, AC026248.1, RP11-189G24.2, DUXA, RPL35AP22, DYNAP, BPIFA4P, CCNHP1, NPAP1, RP3-399J4.4, RP11-1394O16.1, RP11-308N19.5, RP11-252O18.3, CTD-2568A17.1, RP11-266L9.1, PRAMEF35P, ACADL,
PIEZO1P2, RP11-169L17.3, RP13-685P2.8, DMC1, OPHN1, RP11-402K9.1, RP11-540B6.2, OR10T1P, OR52A5, CYP2G2P, RP11-179G8.1, VRTN, SNTN, CYP46A1, AC009313.2, RP11-118B18.3, RP4-725K1.1, ZNF829, C12orf42, OR10K2, CFAP69, ZKSCAN3, CYP4F8, RP11-203I2.2, ADAM32,
FAM227A, RP11-580P21.1, RP11-757C15.4, ORC6, CNR2, RP11-19N8.2, C2CD3, RP11-402G3.6, FAM74A4, RPL21P133, NXNL2, NBEAP1, RP11-357G3.2, RP11-429G17.2, TAAR5, TSHB, RP11-544H14.1, UBTFL3, RP5-1000K24.2, RP11-235D19.4, KATNBL1P1, RP13-130D24.1, CTD-2299I21.1, GUCA1C, ZNF530,
RP11-358L22.2, XKR5, RP11-289E15.1, RBM46, TCAF2, AC011242.5, ABCA17P, GSTT4, TPH2, CCDC144A, DYDC2, COX4I1P1, SAMD7, NEK4P3, STPG2, IQCF3, CXXC1P1, RAD51AP1P1, AGGF1P10, RP11-526D8.7, RP11-522B15.1, ZC3H11D, ZPBP2, RP11-295P9.2, SPTLC3,
CH17-13I23.1, TPRXL, AC008810.1, AL135745.1, TVP23BP1, HYAL4, NANOGP1, EEF1A1P40, RP11-386I23.1, CCDC38, RPS12P10, AC104304.4, KRT18P6, MTND4P11, CACNG8, AC002984.2, BSND, FBXW12, CGA, AC005077.5, GEMIN2P2, RP11-78E6.1, OR2U1P, TRAPPC3L, TNPO1P1,
RP11-744K17.8, RP11-101B14.4, WHAMMP3, UBE2V1P2, BNIP3P23, SSX8P, TRIM60P16, CACNA1A, TBX6, CCNB2P1, RP11-386B13.1, SCB-64M4.1, RGSL1, RP11-795A2.3, FBXO15, AC073333.1, SCRG1, HMGB1P25, ARF4P2, RP11-45J1.1, TCTN1, MTCO1P43, LLNLF-187D8.1, FGF13, RP11-809N15.3,
OR4A46P, HYAL6P, PMCHL2, PSG6, PGBD2, SLC19A4P, TCP11X3P, CSMD3, RPL7AP69, RP3-474G15.1, CFAP92, RP11-542E6.3, AC004076.7, PLA2G4D, RPL34P3, RP11-462B18.1, SLITRK5, CUL1P1, AC114755.5, RGR, CFAP251, OR7A5, OPRM1, RPSAP22, AP006285.1,
AP006285.2, RP1-321E8.4, RPS3AP24, C1DP5, WDR95P, SLC6A2, EFCAB10, RPS12P31, L2HGDH, SLC7A14, ZFP42, AC063976.7, FAM217A, HMGB1P38, AC018717.2, CTD-2062F14.2, AC008132.13, RP11-546M4.1, MRPS18BP2, RP11-665E10.5, TNR, ASB18, CASP14, PLA2G2C, RPL23AP80
